# regulation of the force of heart contraction by cardiac conduction

Organism: Macaca mulatta
Source: Gene Ontology annotations
Aspect: biological process
Evidence codes: IEA electronic annotation

A cardiac conduction process that modulates the extent of heart contraction, changing the force with which blood is propelled.

Genes annotated directly (1):
- SLC9A1 (solute carrier family 9 member A1): involved in, IEA

Identifier: GO:0086092
Parent terms: is a regulation of the force of heart contraction; is a cardiac conduction
